GO term: RISC complex
Species: Candida parapsilosis CDC317
Database: Gene Ontology annotations
Description: A ribonucleoprotein complex that contains members of the Argonaute family of proteins, small interfering RNAs (siRNAs) or microRNAs (miRNAs), and miRNA or siRNA-complementary mRNAs, in addition to a number of accessory factors. The RISC complex is involved in posttranscriptional repression of gene expression through downregulation of translation or induction of mRNA degradation.
Identifier: GO:0016442
Synonyms: RNA-induced silencing complex
Parent terms: is a RNAi effector complex
Aspect: cellular component
Evidence codes: IEA electronic annotation

Genes annotated directly (1):
- CPAR2_404270 (uncharacterized protein): part of, IEA
